Anterior olfactory nucleus, lateral part
Mus musculus (genes given as human orthologs), Harmonizome dataset Allen Brain Atlas Adult Mouse Brain Tissue Gene Expression Profiles

Set type: tissue
Association: gene-tissue associations by differential expression of gene across tissues
Measurement: gene expression by in situ hybridization

High expression (1355):
NEIL1, TRIM40, NPHP1, NDST4, NTRK2, OXTR, ACTL7A, BPI, FGF4, ROBO2, CPNE8, DGKZ, CNTLN, INS, TMC2, KRT6B, SENP1, CD70, IL1RN, H1-3, PLIN1, ACYP1, HOXA6, YDJC, RNF223,
INTS2, POLD3, VSTM2B, CFAP90, PNPLA1, PARP3, TNFRSF10A, MGME1, CXorf65, LYPD5, VWC2L, C4orf36, PBK, BCDIN3D, HNRNPR, GNA14, EHF, TEX35, CIMIP5, GMPR, CRB1, ACOT9, SLC17A5, CNGA1, ZNF407,
BEND7, HACD2, VIPR2, PTN, C1orf52, LRATD1, LOC102723899, INTS14, WWC1, TMEM52, PIBF1, KLHL14, HEPACAM2, GATC, SOX9, SLC12A1, TSHB, GORAB, DCLRE1A, SMIM20, CDC42SE1, CYCS, PRSS16, GPR142, CYTIP,
OSR2, SHC4, DEPDC1B, SLC6A19, SLITRK4, PLEK, PDE6B, HNF4G, TMA7, PIF1, TNFSF8, KIRREL2, PCDHA9, TFPI2, BRPF3, MFSD2B, SLC16A12, GHDC, CRTAC1, PTP4A1, ZFP62, DLX4, C1orf162, SIRT4, LIN54,
CABP2, NEU2, TRAPPC3L, FBXO4, PRIM1, STEAP3, CYP27B1, CASP16P, OR10C1, POLR3B, SCGB3A2, CDH10, POLR1F, TCF15, PUM1, ZNF496, BPIFB6, CIDEA, INHBA, MCM3AP, OR13J1, SLC13A2, IL1A, IL36B, OR4D6,
HACE1, DRD3, SIM2, OSMR, KLK9, MED22, MAP2K2, ETFBKMT, NUP133, ADAM21, TXNDC17, TNFSF4, TEPSIN, PRMT6, PLAU, LIPH, FAM229B, SPNS3, BST1, C8A, CASP9, REM2, VWDE, GAPT, FIRRM,
AURKC, ZNF202, ATP12A, SLC11A1, ANKRD60, FSCN3, TRIM47, PPP1R26, GLTPD2, NEK8, MAGI2, SFRP4, DCLRE1C, CCDC57, LAS1L, LRR1, TADA2A, SEPHS1, IL20RB, RAB3D, HSPBAP1, SMARCAD1, ADAM20, ARSI, GZMA,
ZNF286A, RAPSN, LSM11, CYP4F2, NECTIN1, IZUMO1R, NAALAD2, PNMA5, MAP4K1, GPR141, ARHGEF7, BLOC1S3, UBE2W, TCF7L1, TGM6, CFAP77, ZSCAN12, SLC22A16, ZNF146, MYCBP, LARP7, ZDHHC24, MS4A13, ZSWIM9, NOTO,
VAMP5, FAM163B, TNFSF15, ITIH1, RAC2, AIMP1, TSLIG3B, TBC1D23, ZNF569, ASB12, TRIP13, CSN3, C1QTNF4, DPEP2, SLC16A8, TNNT2, FAM91A1, EPPIN, ASXL3, AP4E1, LCN6, CCDC9B, GRK4, KNG1, GKN2,
OTOA, OR2V2, DCX, ABCC12, HDDC2, H2BC4, B3GAT1, SIPA1L1, USP30, HNF1A, ACP7, UBR3, SIRT1, PPP1R3C, ATM, H2AC25, ACOT4, HTR7, KLHL31, MDH1B, DLGAP4, SLC9A9, CLEC12B, OR52B2, OVCH2,
RINT1, SPMIP9, ALG8, MARVELD2, GOLGA4, FGF16, ACAD10, CCDC80, KRTAP15-1, CACNG2, PKP1, ZP3, TENM4, PRSS27, PRPSAP1, SEMA4B, UXT, PROKR2, CENPE, NUP107, CHRNA10, GRAMD1B, FGF12, LRP2, CLRN1,
SPIN1, IPO13, ZNF471, CLIC1, CD2, SNX18, ZDHHC13, KIF26A, ABCB4, STKLD1, MAB21L3, BTRC, NDST3, PRCP, PDE4A, CACNA1S, ABCA12, MRPL57, FPR2, PCDHA10, LPAR6, TOP1, CSTF2T, TBPL1, YES1,
LRFN3, EFCAB6, EMID1, NTN3, ABCC8, CRYBG1, CD300LF, MCL1, BRINP2, PAN3, SSUH2, LCN2, ARHGAP45, GP6, HUS1B, CPB2, SLC16A3, TUBD1, SCML4, GCNT1, ELL3, ITGA1, CTNNA3, TRA2A, ASTE1,
CYP8B1, ACVR2B, TPP2, SEC14L3, TANGO6, PCSK5, DPP4, GRIA3, SNTG2, DEPDC1, QRFPR, ANGPTL1, PAX2, RAB5IF, SAG, BPIFB4, XKR4, SASH3, EEF1AKMT2, SULT2B1, FAM47A, CRLS1, SORCS2, RAD51C, FLVCR1,
GSDMA, ENDOU, SNAPC2, UPF3B, NMT2, SPIC, RNF212, PLAA, ZMYND11, ADCK1, OR7A17, SERPINB2, NFKBID, EID2B, CCDC154, LUC7L3, KIAA0513, PDE6H, POLR3D, GARIN5B, LAMA3, HOXC8, DMRT1, SI, ZNF148,
DCLK1, HNMT, SLFN12L, PPIC, TBC1D21, TMEM170A, LDHC, ABCB11, HAS2, GNG4, DNAJC5G, CRPPA, OR10V1, KISS1, TXN2, RIPK1, LCN10, RHOF, KLF11, SNAPC5, RASA2, UBN1, VPS50, CPVL, PGM5,
OR8D4, NPHS1, TRIM45, CES5A, MYORG, OXCT1, FDXACB1, PBX3, RAB11A, STXBP3, FIGLA, IRF2BPL, ZWILCH, TNPO1, IGSF3, BCL11A, USHBP1, NME8, GZMH, ANKFN1, CD40LG, CDCA2, PIGA, FABP4, SLC60A1,
BCOR, CCDC122, OTOS, C5orf46, C11orf52, B3GNT3, TLL2, SELP, TMEM179B, SCFD2, OR10S1, MN1, RAD17, GCDH, CETN1, KCNB2, ROMO1, ZNF592, TMEM107, DYNLT2B, PRP4K, GADD45G, OR10A2, KIF2B, ATP2B4,
OXSM, SLPI, HSF5, LTBR, CAPN6, TRIML1, CACNA1D, PLPPR5, TRDMT1, DPPA2, GABRR1, CHST6, PPIL4, VIP, UQCRQ, PUSL1, ART3, CDK18, TMEM81, ADGRB1, ZSCAN5B, SKIC3, GLI2, TPR, SYCE3,
NMB, EGLN3, FAAP100, ABL2, TMEM151A, YBX1, SLF2, PPM1E, GALNTL6, NDNF, LYRM1, OR1L6, FBXO34, TCEANC, RNF133, HK3, GRIA2, USP12, LGSN, GXYLT2, PLP2, PNLIPRP1, DLGAP2, CMTM2, TRIP6,
TXK, CDIN1, SLC22A14, SNAI3, RNF7, FANCB, TMEM39B, ADRA1A, ADAMTS7, GANC, GLYCTK, NXPE4, KCNF1, BRK1, MBD4, PRSS23, GRAMD2A, SNX24, DYNC1H1, IFITM5, B4GALT2, ZNF513, PIGC, KIF2A, SLC30A1,
CBY1, RASA1, SOX4, GTPBP2, ACTG2, DLL1, CR2, AKAP14, CPA6, HAS1, GNGT2, RAP2A, PRDM4, NEDD1, OR6B1, SMIM7, PCDHA3, SLC12A6, GPBAR1, PNRC1, FKBP15, SAPCD2, PACS1, TCP11L2, SYNPR,
BAMBI, PCBP3, LRP5, METTL27, AMBP, DOCK8, KLHL27, C1orf146, RASSF9, MKRN2OS, LRRC66, CCDC88A, NDRG3, SLC51B, SLC26A5, PPFIBP1, DOLPP1, ZMYM2, PAK6, TREM1, MYO1G, GATB, SH3BP4, CDK4, LMCD1,
FOS, YTHDC1, LYG2, BRCC3, CNTNAP2, NUP54, SP8, UGT2B17, GUCY2F, PI4K2B, GTF2A1, HEMGN, ZNF43, PATE2, GEN1, HIVEP3, USF3, PTGR1, UVSSA, CD2BP2, INTS10, QRICH2, TLR1, TMPRSS15, CIMIP4,
SMYD1, DCLK2, TSSK2, RORC, BHMT2, DTD2, PSAPL1, ADAM18, PROCR, ASB10, DMRTA1, EYA3, CEP89, CHSY1, USF2, PRR16, STXBP4, FSTL5, LEP, MS4A2, DUOXA2, USP13, TMEM181, ANKEF1, ZBTB43,
CTNND2, LRRC30, SRD5A1, HYAL3, TOMM40, SPATA32, LRRTM4, TAFA3, MAP3K1, ZNF469, RAB8A, DCAKD, RTN4, OPCML, NAA25, GNGT1, CLMP, CPA5, TLR2, CHST9, PRDM1, TMEM273, HERPUD2, GPR152, TMEM71,
FOSL2, SNUPN, TMCO6, SH3RF1, PIK3C2A, GLIPR2, DOK7, BTBD7, GAPDH, DUSP14, GIMAP6, GADL1, TNF, OTOP1, TRIM42, TRIM6, FNDC7, AGBL3, KANK3, UBP1, ITGAV, S100G, MEIS2, BACH2, TCF23,
GSE1, BUD13, MED9, CHUK, MET, NIPAL2, PCLO, SERPINA5, HEXD, C1QTNF7, DNAJB5, ABCC9, PTGER2, PLPBP, COLEC10, ART1, RPS27L, TAF12, GAREM1, PUS3, PRND, CD22, ANGPTL4, CIAO2A, OXGR1,
ZFYVE21, SLC35F5, TRPA1, AP3S1, IGFBP1, CDHR1, BRMS1, NEUROG3, ABCC6, TET1, TTPAL, H3C15, CELF2, KMT2C, SEC14L2, TRIM33, SUCLG2, RPF1, SCAMP2, IL6, C11orf96, AFG1L, GNRH1, TOB1, NINJ2,
PTPDC1, CBX3, GPR26, MCU, ANTXR1, ZNF771, INVS, PNP, BMP2K, NBEAL2, TP53I13, OCIAD2, RAB2B, LRIF1, SCX, GLOD5, NLRC5, CELSR2, GLI1, NR2F1, RALGPS1, THBD, ZNF839, ZNF287, NIF3L1,
SYT6, NANOS1, GPR156, HPSE, OR7C1, NEUROG2, GOLGA7B, METTL24, HCN3, KCNH5, GDF2, SIGLEC1, NRARP, NCF2, RNASEH2B, PPP3CC, VCL, PPP1R3B, H2BC17, SCAP, EFNA4, SCUBE2, OSBP, UBD, TBX22,
ADAM2, GALNT7, EVI2B, NFKBIB, DLC1, SEMA3A, ALDH3B1, HOXA10, TMEM253, ZFAT, GPAT2, PTPRJ, A3GALT2, CDCA8, ATXN3, METTL5, SERTAD3, CAPG, TNXB, SLAIN2, RBM44, ADORA2B, ACOT1, PSRC1, TWIST2,
SFMBT1, NNMT, MARS2, CPA2, MAP6D1, KCNV1, ZNF800, SCYL3, RFX3, PEMT, MAS1, TM7SF2, TRMO, CD164L2, FILIP1, BTG2, GATAD2B, CNGB3, MAZ, HIRA, CFAP300, NUP155, PIERCE2, JAK1, RGL1,
MAB21L4, MTFP1, CEACAM19, MEI4, SLMAP, MICOS13, OR52L1, BPTF, FAM171A1, SCEL, FXYD5, CACNG5, GSTM1, LGR6, POLB, CRABP1, SLFN5, ALPK2, MEIOC, PKD2, FILIP1L, CLVS1, SIAH1, PDSS2, CLEC10A,
DNASE1L2, COL6A1, HEY2, TMEM131L, PTPN21, FAM217B, CIB1, CCNO, SERPINI1, ZNF235, SNX10, PLEKHA1, COL4A4, WIZ, DNHD1, NRROS, ZNF322, FAM120C, LCLAT1, DNMBP, SLC7A7, KCNK6, OTX1, RRP9, CXXC1,
UPP2, ABHD13, FAM171B, TAS2R10, SPATA46, ALAS2, SMARCA4, HPSE2, NQO2, DUSP2, TFF3, KRT82, OIP5, XPO5, PGLYRP3, SPRED3, PRR15L, EIF4A1, KIAA0040, OR2T6, INCA1, P2RY1, AOAH, MYOT, ERI1,
ANKRD10, AMN, CYP21A2, GPRC5A, CCDC157, IKBKG, DSCAML1, STRA13, KLRB1, GPSM1, TGFBR3, PIRT, POLK, ZBTB34, TRIM60, ABR, ABHD16B, LLPH, SYNJ2, TRAFD1, PHF6, RAB19, DNAJC24, CRY1, PLD1,
C2orf81, SPATA22, CDK13, CDH1, REC114, AVIL, FAM184A, IDO2, CDC42EP1, KCNA7, KYAT1, TERB2, ZSCAN21, SLC22A2, CENPB, ADAMTS9, TRPM1, SYMPK, ANKRD29, SYNGAP1, SORL1, NHLRC2, CPNE4, COMMD10, MED13L,
ARG2, DPF1, ZBTB41, DACT1, G6PC2, CERS3, CEP295, CIC, DLX2, TIGD5, PRRX1, BARD1, KLF3, SLC16A5, NLRP9, OR56A3, MYH3, TARDBP, NDUFAF8, SHLD2, C1QTNF12, FNBP4, TBL1XR1, CYP3A7, BBIP1,
ZNF595, PIP5K1B, RAB40B, SPAG11B, METTL2A, SDF2L1, CMIP, TKTL1, BCL6, NOCT, TLX2, COQ10B, CHRNA3, OOSP2, LRRC63, AP1M2, ABI2, FABP1, OR56A4, UBE2D3, MCM7, DNAL1, TMTC3, GRB2, NEUROD2,
CDH17, RBM18, RIOX1, PPP1R1A, SFTPA1, HS3ST2, CDKN2A, SULT6B1, CHD5, DCTPP1, ZNF416, AFF1, SIX5, RAB3GAP2, KDM3A, BPIFA2, OR1Q1, ARNT2, LRRC26, CASK, KRT36, TEX44, ZNF778, CCDC116, CTBS,
CMKLR1, SLC66A1, TNMD, USP24, PRMT2IP, PHF21A, UBE3D, PIK3AP1, FABP6, TNFRSF8, MRGPRX1, CRX, SIX2, PCDHB2, SLCO4C1, GPRIN1, PCDHGA11, PLA2G3, CASP8AP2, MTR, INPPL1, CENPO, TEX38, BOLA1, CAP1,
NAV1, CHDH, NTM, OR10Q1, ETF1, H2BC18, EHHADH, RELB, PER1, NUP214, SLCO2B1, PSTPIP1, TRIM8, FAT3, SP3, USP6NL, HDAC5, NFATC2, RADIL, HEMK1, GMEB2, ZNF558, SMAP1, MAEL, PCDHB1,
WDR25, OGFOD2, CHMP6, CAVIN3, IL27RA, NEK6, RASA3, PYCR1, SLC35E1, MAP3K10, PEX26, PLA2G5, PLEKHA2, SCRT2, CXCL17, SLC43A3, POGK, TMEM35A, ATP10B, C16orf96, TMEM231, SYCP2, C6orf120, DUSP23, INHBC,
IL17RC, SIRPB1, KRT24, PEX5, SOCS5, TFAP2E, IRF7, HERC3, BOLL, PCDHB3, TRAPPC6A, H2BC7, ANKRD1, PPEF2, ERICH6, SLC38A9, NPM2, DCUN1D4, KCNJ4, FYB1, ZNF583, YOD1, SLC12A4, POLR1H, TMEM236,
RASSF10, FLVCR2, PFKL, LBR, CCNYL1, CARNMT1, ARFIP1, RRP36, CDK11A, ZKSCAN5, PRKCA, FRZB, SLC35F2, KCNH3, UBE2E2, TNFRSF18, SNW1, NOBOX, HFM1, KBTBD12, RASAL2, ST8SIA5, SPATA3, CNOT1, CAMSAP2,
RFC2, RUSC1, CD177, KCNA10, SSPN, MRPL33, NR1I2, TIMP2, NAT8B, SCAF11, CCN3, NLRP10, WDR48, EIF3C, TSPEAR, AMIGO1, TLR7, TEKTL1, PCDHA7, GNAI1, CFAP58, GRIP2, KLHDC1, IQCF1, CCL13,
CDC6, ADAMTS5, BCL2A1, SPATA6, CPSF4L, LRRIQ3, SRRM4, PAN2, NCCRP1, FXN, ELP5, ADAMTS19, MTAP, HBEGF, PDGFC, EPB41L2, HLTF, C1orf185, BRSK1, ATP6V0D2, PLAC8L1, SARNP, C11orf91, HOXC13, KDM4C,
VGLL2, IFT140, BRAP, ACACA, PIERCE1, STK11IP, BTBD3, DPY19L1, UQCRC2, OR6K2, FBXL5, CDO1, TSPAN7, NAT14, STK40, GPR132, CDC42SE2, CHD3, PDCD4, CDK2AP2, RPS13, RNF146, ZBTB39, BMP1, GPHB5,
KEL, MMP21, ANKRD11, TPMT, ZMIZ2, ZNF668, NAB1, AURKB, CAMK2D, KCNK4, KLF13, RRAGD, PRDM6, ARL4A, NASP, INAVA, SHROOM4, NPFFR2, ANKLE2, PLCXD3, HOMER2, NGF, EXOC3L4, SLC1A1, NCOA5,
KRTCAP3, GADD45B, TNNI3K, SLC9B1, HERC4, SYT17, PCDHGA9, DDN, LYPLAL1, SLC35F1, CEP63, CD3D, RAB32, NHP2, CACNG8, SFPQ, GBP5, SMIM8, WDFY1, OC90, SNX7, DHH, NUDT7, LMLN, TIFAB,
CCDC175, GDPD5, STK10, MMS19, PEBP4, ZNF648, ELP4, OR1B1, SLC10A6, FCAMR, TCFL5, SPOP, EXOSC2, PTGES, ZNF3, ANO1, USP2, CWC27, SH2B2, HEXB, CAMK1, SEPTIN1, DNAH11, PRICKLE2, XPNPEP1,
PCDHGA5, PRRC2B, TRPC7, LALBA, ERAS, THY1, RAB23, EOMES, LGR4, PSMA8, CHAC2, NOX3, LIMCH1, CDK17, C2orf76, PCDHA5, CERS4, NCAPG2, NXNL2, SMC4, EHD2, SPACA3, PLCB1, HOXC12, CD19,
FOSB, ARSB, CCDC106, CLEC6A, CNTN5, DCAF17, UBE2M, STMN1, UHRF2, SH2D4A, SH3BP2, FASTKD3, MVD, ZNRF1, SUN1, PALM3, KIF16B, TP63, DYRK1A, DRD5, MDFIC, RFLNB, DLX3, DBX2, BCORL1,
NUP188, NR4A1, LINGO1, MYH13, GPR174

Low expression (264):
NIM1K RASSF6 MSTO1 PCNX3 DGKQ SNX31 WASHC3 IL17F UBE2L6 LAMTOR2 BPIFC SMCO1 YIF1A BARX2 SPTA1 CGNL1 NOP53 C4orf50 MITD1 NME4 MAD2L1BP SEH1L PGPEP1L C4orf33 XRRA1
NLRC3 ARFGAP3 CFB FDFT1 PRRG4 RGN DBT JAK3 MARK4 OR4M1 TMEM43 TMCO1 NRBP1 ZFHX3 MEGF11 TYW2 G6PC3 AIFM2 PIP5KL1 SNCG TBC1D7 GLRA2 TSPAN6 FLNB ACP1
TONSL CCL4 RXYLT1 TSLIG1 PRSS58 ANXA9 TYSND1 ETNK2 PROM2 M6PR RETSAT BOC SERPINB12 PAM16 AKR7A2 ATP9B JAG2 CUBN MAMSTR SPATA4 MYOF ENPP5 PAGR1 GTF3C2 OCM
TRMT112 COG5 KANK4 HES7 ZNF846 EFEMP2 WHRN CARMIL3 ADAMTSL2 CREBRF CCDC158 HOXD8 NKG7 SPR CPTP CDAN1 CCDC68 PALMD GPX1 CLIC6 ACSM2A CSTB PPOX SSR1 RNF115
DUS4L FAM120B SHARPIN HCAR1 NUDT14 CIAO1 DIP2C FGF9 TYMP RPP40 AS3MT EMILIN3 TNFSF14 BOD1L1 MYC COG7 IL1R1 MIF CATSPER3 HCRTR1 SNX12 LRPPRC LMTK3 ATP4A TAFAZZIN
PYGM NDUFB2 RPRD2 ERCC5 ALDH1A1 ST8SIA4 SMG6 MYRFL NDUFAF5 DRAM1 C12orf57 ABHD15 RUNX3 TTLL8 ZNF665 BLMH TMEM126B PPARG EML1 GPR108 SNAP29 FAP C10orf88 MAFG WTIP
SUOX WNT16 NUS1 AGAP3 MAOB GRID2 SPMAP2 CXCR1 BBOF1 ZNF593 DENND4B MORC3 JKAMP GGCT LTF TRIM28 GHR MFSD1 COL14A1 CCDC70 NT5C2 RSAD2 LRTM1 FOLR1 JHY
PIGP ATMIN PPIP5K2 EBF2 ACOT13 AGGF1 PHAX PLIN5 POMGNT2 TRABD ETS1 TMED1 WFDC9 ZNF420 REST STAT1 RCHY1 ADPRM CLCN5 MYADML2 IFT46 TSC22D4 DYNLT5 PRODH2 RIDA
DDX47 ADAMTS2 UCP3 DHRS13 PSTK SYCE2 PRORP MRAP2 ME1 CENPU HDHD3 ARMC12 RIPPLY2 COMMD8 IFT43 SCNN1G ARHGEF15 LTBP3 CCL17 MAP3K8 PLAAT3 ACER3 MRPS34 SMPDL3B MIER3
GGACT EFCAB11 LRRC39 CFAP100 EPB42 EPHA8 LRFN5 CTNNA1 SLC1A6 HOXD4 MDK PRICKLE3 DENND2C DCN ENTPD3 MCM3 SHCBP1L ERAL1 ATG16L2 FAM149A NAP1L4 CRYBG2 BTD ODAD1 EPHB6
TMEM208 DRG2 AIFM3 ONECUT1 KLF7 ORC3 REC8 CD83 ANKRD33 ZFP3 GNL3 PCYOX1L ACTR10 ENKD1
